Organism: Gallus gallus
Source: Gene Ontology annotations
Aspect: biological process
Evidence codes: IEA electronic annotation

Genes annotated directly (1):
- IRF8 (interferon regulatory factor 8): involved in, IEA

Further genes annotated to more specific terms (211):
A0A8V0X7S8, A0A8V0X8L8, A0A8V0XEJ0, A0A8V0XEJ5, A0A8V0XM33, A0A8V0Y5K4, A0A8V0Y5L9, A0A8V0YIF6, A0A8V0YIQ0, A0A8V0ZER3, A0A8V1A6N8, AKAP1, ALPK1, ANKRD17, APOA4, AQP4, ATAD3B, AvBD10, AvBD11, AvBD12, AvBD13, AvBD14, AVD, BBTN1, BBTN2,
BPIFCB, BSPRY, C1orf106, C5, C6, C8A, C8B, C8G, CALM1, CARD9, CATH1, CATH2, CATH3, CATHB1, CCL29, CCL30B, CCL31, CCLI8, CCLL33, CD200, CD244, CD74, CGAS, CH25H, CIITA,
COLEC10, COLEC11, CRPL1, CRPL2, CX3CL1, CXCL13, CXCL13L3, CYBA, CYBC1, CYLD, DAPK1, DHX15, DHX58, EIF2AK2, EIF4EBP3, EPRS, EPX, FCN2, FGB, GAPDH, GCH1, GNLY, GRB2, GSN, H2B-I,
H2B-VII, H2BC35, H2BC38, HIST1H2B5L, HRG, IFIH1, IFNA3, IFNAR1, IFNKL1, IFNL3A, IFNLR1, IFNW1, IKBKE, IL10, IL8L1, IL8L2, INFG, IRAK4, IRF1, IRF4, IRF5, JAK1, JAK2, JCHAIN, KAT2A,
KIF5B, KYNU, LGALS8, LOC100858177, LOC100859272, LOC101751153, LOC107050724, LOC112531052, LOC112532681, LOC121106526, LOC419276, LOC420374, LOC422426, LOC768614, LOC776018, LRRC15, LY86, LY96, LYST, MASP1, MASP2, MELTF, MFHAS1, MID2, MORC4,
MYD88, MYO1F, NFKB1, NFKBIZ, NLRC5, NQO1, NUB1, OASL, OTU, OTUD4, P01875, PBLD, PCASP1, PDE12, PHB2, PIK3R1, PIM1, PLD3, PLD4, PLEKHM2, PML, PMLL, POLR3A, PTX3, Q9PRS8,
RARRES2, REL, RELA, RIPK2, RNASET2, RPS6KB1, SENP7, SERINC3, SETD2, SIN3A, SKP2, SLC15A2, SLC22A5, SLC26A6, SMARCA5, SMPD1, STAT1, STAT2, STAT4, SXPH, SYK, TF, TFEB, TICAM1, TLR16,
TLR3, TLR4, TLR5, TMEFF1, TMEM120A, TMEM173, TRAF3, TRAF6, TRIM105, TRIM14, TRIM25, TRIM27.1, TRIM27.2, TRIM28, TRIM32, TRIM35, TRIM39.2, TRIM41, TRIM47, TRIM50, TRIM54, TRIM55, TRIM58, TRIM59, TRIM63,
TRIM65, TRIM7.1, TRIM7.2, TRIM8, TYK2, UAP1, UBL7, USP20, USP44, WFDC2, ZDHHC1

GO term: defense response to other organism
Reactions triggered in response to the presence of another organism that act to protect the cell or organism from damage caused by that organism.
Identifier: GO:0098542
Parent terms: is a defense response; is a response to other organism
Child terms with annotated genes: defense response to protozoan (2); xenophagy (1); defense response to symbiont (209)
